# Progenitor cell, Fetal liver

Organism: Mus musculus
Source: CellMarker 2.0
Tissue: Fetal liver
Condition: normal

Marker genes (1):
- Itga2b (integrin alpha 2b): reported as CD41; experiment (PMID 12900455)

Papers: CD41 expression defines the onset of primitive and definitive hematopoiesis in the murine embryo. Development (Cambridge, England) 2003 (PMID 12900455)
